Organism: Homo sapiens
Source: Probes & Drugs

Targets (14):
- ALDH1A1 (aldehyde dehydrogenase 1 family member A1): biochemical pActivity 6.3
- BLM (BLM RecQ like helicase): biochemical pActivity 8.49
- FAAH (fatty acid amide hydrolase): biochemical pActivity 6.1
- FTL (ferritin light chain): biochemical pActivity 4.8
- GMNN (geminin DNA replication inhibitor): biochemical pActivity 5.5
- HPGD (15-hydroxyprostaglandin dehydrogenase): biochemical pActivity 4.7
- LMNA (lamin A/C): biochemical pActivity 5.4
- MAPK1 (mitogen-activated protein kinase 1): biochemical pActivity 4.4
- MAPT (microtubule associated protein tau): biochemical pActivity 4.6
- MTOR (mechanistic target of rapamycin kinase): cellular pActivity 4.7
- NPSR1 (neuropeptide S receptor 1): biochemical pActivity 5.3
- PLA2G6 (phospholipase A2 group VI): biochemical pActivity 6.85
- TRPC5 (transient receptor potential cation channel subfamily C member 5): inhibitor; biochemical pActivity 4.97
- TRPC6 (transient receptor potential cation channel subfamily C member 6): biochemical pActivity 5.14

Compound: bromoenol lactone
